# AACUAGA

Organism: Sus scrofa
Source: miEAA, miRBase Seed family mature

microRNAs (1):
- ssc-miR-708-3p
